# decreased protein methyltransferase activity

Organism: Schizosaccharomyces pombe
Source: PomBase single-locus phenotype annotations

A molecular function phenotype in which the observed rate of protein methyltransferase activity is decreased.

Genes whose perturbation gives this phenotype (1):
- mam4 (protein-S isoprenylcysteine O-methyltransferase Mam4): mam4delta (deletion, Other) PMID:9032282

Identifier: FYPO:0005725
Synonyms: reduced protein methyltransferase activity
Parent terms: is a decreased catalytic activity; is a abnormal protein methyltransferase activity
